Organism: Homo sapiens
Source: Human Phenotype Ontology gene annotations

Genes with this phenotype in their diseases (16):
- ATOH7 (atonal bHLH transcription factor 7): Persistent hyperplastic primary vitreous (ORPHA:91495, occasional)
- COL18A1 (collagen type XVIII alpha 1 chain): Knobloch syndrome 1 (OMIM:267750, 2/2)
- DPYD (dihydropyrimidine dehydrogenase): Dihydropyrimidine dehydrogenase deficiency (ORPHA:1675, occasional)
- EBP (EBP cholestenol delta-isomerase): MEND syndrome (OMIM:300960, 1/1)
- EPG5 (ectopic P-granules 5 autophagy tethering factor): Vici syndrome (OMIM:242840, 2/27)
- FZD4 (frizzled class receptor 4): Persistent hyperplastic primary vitreous (ORPHA:91495, occasional)
- HMX1 (H6 family homeobox 1): oculoauricular syndrome (OMIM:612109, 1/3)
- HPS6 (HPS6 biogenesis of lysosomal organelles complex 2 subunit 3): Hermansky-Pudlak syndrome 6 (OMIM:614075)
- LAMB2 (laminin subunit beta 2): LAMB2-related infantile-onset nephrotic syndrome (OMIM:614199, 1/9); Pierson syndrome (ORPHA:2670, frequent); Pierson syndrome (OMIM:609049, 1/4)
- LYST (lysosomal trafficking regulator): Chediak-Higashi syndrome (OMIM:214500)
- MAF (MAF bZIP transcription factor): cataract 21 multiple types (OMIM:610202, occasional)
- MPDZ (multiple PDZ domain crumbs cell polarity complex component): hydrocephalus, nonsyndromic, autosomal recessive 2 (OMIM:615219)
- MSL2 (MSL complex subunit 2): Karayol-Borroto-Haghshenas neurodevelopmental syndrome (OMIM:620985, 2/25)
- NDP (norrin cystine knot growth factor NDP): Persistent hyperplastic primary vitreous (ORPHA:91495, occasional)
- PAX6 (paired box 6): Autosomal dominant keratitis (ORPHA:2334, frequent)
- SLC45A2 (solute carrier family 45 member 2): oculocutaneous albinism type 4 (OMIM:606574)

Genes in whose patients this phenotype was looked for and not seen (1):
- EMILIN1 (elastin microfibril interfacer 1): arterial tortuosity-bone fragility syndrome (OMIM:620908, 0/6)

Phenotype: Macular hypoplasia
Underdevelopment of the macula lutea.
Identifier: HP:0001104
Parent terms: is a Aplasia/Hypoplasia of the macula
